Brevundimonas diminuta ATCC 11568: curated Gene Ontology annotations
Source: UniProt-GOA
Evidence codes: EXP inferred from experiment

homoserine O-succinyltransferase activity (molecular function, GO:0008899)
- metXS (Homoserine O-succinyltransferase): enables, EXP PMID:28581482
